Organism: Xenopus tropicalis
Source: Gene Ontology annotations
Aspect: biological process
Evidence codes: IBA biological aspect of ancestor

Genes annotated directly: involved in, IBA (16):
- trim36 (tripartite motif containing 36)
- LOC101732810 (acrosin)
- LOC101733280 (acrosin)
- LOC100487305 (acrosin)
- LOC100487784 (acrosin)
- LOC116411577 (acrosin-like)
- XB5892359 (provisional ortholog of acrosin)
- LOC116412122
- LOC116411715 (acrosin-like)
- acr.2 (acrosin gene 2)
- LOC108647852 (acrosin)
- LOC100490933 (acrosin)
- LOC100497024 (brain-specific serine protease 4)
- XB5723326 (novel trypsin family protein)
- iftap (intraflagellar transport associated protein)
- LOC100497408 (acrosin)

GO term: acrosome reaction
The discharge, by sperm, of a single, anterior secretory granule following the sperm's attachment to the zona pellucida of the oocyte. The process begins with the fusion of the outer acrosomal membrane with the sperm plasma membrane and ends with the exocytosis of the acrosomal contents into the zona pellucida.
Identifier: GO:0007340
Parent terms: is a reproductive process; part of single fertilization
